Ras protein signal transduction
Danio rerio, Gene Ontology annotations

An intracellular signaling cassette in which a small monomeric GTPase of the Ras subfamily relays a signal.

Identifier: GO:0007265
Synonyms: Ras mediated signal transduction
Parent terms: is a small GTPase-mediated signal transduction
Aspect: biological process
Evidence codes: IBA biological aspect of ancestor; ISS sequence or structural similarity

Genes annotated directly (2):
- nras (NRAS proto-oncogene, GTPase): involved in, ISS; IBA
- shtn1 (shootin 1): involved in, ISS

Genes annotated directly: involved in, IBA (22):
- rapgef1b (Rap guanine nucleotide exchange factor (GEF) 1b)
- sos2 (son of sevenless homolog 2 (Drosophila))
- rasgef1bb (RasGEF domain family, member 1Bb)
- mrasb (muscle RAS oncogene homolog b)
- rasgrf2a (Ras protein-specific guanine nucleotide-releasing factor 2a)
- rapgef2a (Rap guanine nucleotide exchange factor 2a)
- dok2 (docking protein 2)
- ralgdsa (ral guanine nucleotide dissociation stimulator a)
- ksr1a (kinase suppressor of ras 1a)
- kras (KRas proto-oncogene, GTPase)
- dok3 (docking protein 3)
- ksr2 (kinase suppressor of ras 2)
- dok1a (docking protein 1a)
- rasgrp2 (RAS guanyl releasing protein 2 (calcium and DAG-regulated))
- plce1 (phospholipase C, epsilon 1)
- rgl1 (ral guanine nucleotide dissociation stimulator-like 1)
- rapgef1a (Rap guanine nucleotide exchange factor (GEF) 1a)
- rasgrp4 (RAS guanyl releasing protein 4)
- rerg (RAS-like, estrogen-regulated, growth inhibitor)
- rasgrf2b (Ras protein-specific guanine nucleotide-releasing factor 2b)
- rgl2 (ral guanine nucleotide dissociation stimulator-like 2)
- rasgef1ba (RasGEF domain family, member 1Ba)
